GO term: negative regulation of vascular endothelial growth factor receptor signaling pathway
Species: Gallus gallus
Database: Gene Ontology annotations
Description: Any process that stops, prevents, or reduces the frequency, rate or extent of vascular endothelial growth factor receptor signaling pathway activity.
Identifier: GO:0030948
Synonyms: down regulation of vascular endothelial growth factor receptor signaling pathway; down-regulation of vascular endothelial growth factor receptor signaling pathway; downregulation of vascular endothelial growth factor receptor signaling pathway; negative regulation of vascular endothelial growth factor receptor signalling pathway; negative regulation of VEGF receptor signaling pathway; negative regulation of VEGF receptor signalling pathway
Parent terms: is a negative regulation of signal transduction; is a regulation of vascular endothelial growth factor receptor signaling pathway; is a negative regulation of cellular response to growth factor stimulus
Regulates: negatively regulates vascular endothelial growth factor receptor signaling pathway
Aspect: biological process
Evidence codes: IEA electronic annotation

Genes annotated directly: involved in, IEA (8):
EPN2, PTPN1, PDCD6, HGS, HHEX, DAB2IP, MMRN2, NEDD4
